phosphoenolpyruvate carboxykinase activity
Macaca mulatta, Gene Ontology annotations

Catalysis of the reaction: phosphate + oxaloacetate = phosphoenolpyruvate + CO2 + other reaction products.

Identifier: GO:0004611
Parent terms: is a carboxy-lyase activity
Child terms with annotated genes: phosphoenolpyruvate carboxykinase (GTP) activity (2)
Aspect: molecular function
Evidence codes: IEA electronic annotation

Genes annotated directly (2):
- PCK1 (phosphoenolpyruvate carboxykinase 1): enables, IEA
- PCK2 (phosphoenolpyruvate carboxykinase 2, mitochondrial): enables, IEA
